Organism: Homo sapiens
Source: GenCC gene-disease validity submissions

Genes (1):
- GUCY2D (guanylate cyclase 2D, retinal): definitive (autosomal recessive, ClinGen) PMID:1356371 PMID:8641699; strong (autosomal recessive, PanelApp Australia) PMID:35205358 PMID:35314386

Disease: GUCY2D-related recessive retinopathy
Identifier: MONDO:0100453
